Gene list: GOBP_CELLULAR_RESPONSE_TO_X_RAY
Species: Homo sapiens
Database: MSigDB 2026.2.Hs, GO biological process
Description: cellular response to X-ray
Exact source: GO:0071481

Members (9):
ATM, GATA3, LCN2, NIPBL, NUCKS1, PRAP1, SFRP1, SFRP2, XRCC6
